regulation of viral genome replication
Homo sapiens, Harmonizome dataset GO Biological Process Annotations 2025

Any process that modulates the frequency, rate or extent of viral genome replication. (Gene Ontology, GO_0045069)

Link: http://amigo.geneontology.org/amigo/term/GO:0045069
Set type: biological process
Association: gene-biological process associations from curated gene annotations
Measurement: association by literature curation

Genes (67):
- ADAR (adenosine deaminase RNA specific)
- ADARB1 (adenosine deaminase RNA specific B1)
- APOBEC3A_B (APOBEC3A and APOBEC3B deletion hybrid)
- APOBEC3C (apolipoprotein B mRNA editing enzyme catalytic subunit 3C)
- APOBEC3F (apolipoprotein B mRNA editing enzyme catalytic subunit 3F)
- APOBEC3G (apolipoprotein B mRNA editing enzyme catalytic subunit 3G)
- BANF1 (barrier to autointegration nuclear assembly factor 1)
- BST2 (bone marrow stromal cell antigen 2)
- BTBD17 (BTB domain containing 17)
- CCL5 (C-C motif chemokine ligand 5)
- CD28 (CD28 molecule)
- CNOT7 (CCR4-NOT transcription complex subunit 7)
- CXCL8 (C-X-C motif chemokine ligand 8)
- DDB1 (damage specific DNA binding protein 1)
- DDX3X (DEAD-box helicase 3 X-linked)
- EIF2AK2 (eukaryotic translation initiation factor 2 alpha kinase 2)
- FAM111A (FAM111 trypsin like peptidase A)
- FKBP6 (FKBP prolyl isomerase family member 6 (inactive))
- GBP7 (guanylate binding protein 7)
- HACD3 (3-hydroxyacyl-CoA dehydratase 3)
- IFI16 (interferon gamma inducible protein 16)
- IFIH1 (interferon induced with helicase C domain 1)
- IFIT1 (interferon induced protein with tetratricopeptide repeats 1)
- IFIT5 (interferon induced protein with tetratricopeptide repeats 5)
- IFITM1 (interferon induced transmembrane protein 1)
- IFITM2 (interferon induced transmembrane protein 2)
- IFITM3 (interferon induced transmembrane protein 3)
- IFNB1 (interferon beta 1)
- IFNL3 (interferon lambda 3)
- ILF3 (interleukin enhancer binding factor 3)
- ISG15 (ISG15 ubiquitin like modifier)
- ISG20 (interferon stimulated exonuclease gene 20)
- LARP1 (La ribonucleoprotein 1, translational regulator)
- LTF (lactotransferrin)
- MAVS (mitochondrial antiviral signaling protein)
- MX1 (MX dynamin like GTPase 1)
- N4BP1 (NEDD4 binding protein 1)
- NR5A2 (nuclear receptor subfamily 5 group A member 2)
- OAS1 (2'-5'-oligoadenylate synthetase 1)
- OAS2 (2'-5'-oligoadenylate synthetase 2)
- OAS3 (2'-5'-oligoadenylate synthetase 3)
- OASL (2'-5'-oligoadenylate synthetase like)
- PABPC1 (poly(A) binding protein cytoplasmic 1)
- PDE12 (phosphodiesterase 12)
- PKN2 (protein kinase N2)
- PLSCR1 (phospholipid scramblase 1)
- PPIA (peptidylprolyl isomerase A)
- PPID (peptidylprolyl isomerase D)
- PPIE (peptidylprolyl isomerase E)
- PPIH (peptidylprolyl isomerase H)
- PROX1 (prospero homeobox 1)
- RAD23A (RAD23 nucleotide excision repair protein A)
- RNASEL (ribonuclease L)
- RSAD2 (radical S-adenosyl methionine domain containing 2)
- SHFL (shiftless antiviral inhibitor of ribosomal frameshifting)
- SLPI (secretory leukocyte peptidase inhibitor)
- SRPK1 (SRSF protein kinase 1)
- SRPK2 (SRSF protein kinase 2)
- STAU1 (staufen double-stranded RNA binding protein 1)
- TARBP2 (TARBP2 subunit of RISC loading complex)
- TMEM39A (transmembrane protein 39A)
- TNF (tumor necrosis factor)
- TNIP1 (TNFAIP3 interacting protein 1)
- TRIM6-TRIM34 (TRIM6-TRIM34 readthrough)
- VAPB (VAMP associated protein B and C)
- ZC3HAV1 (zinc finger CCCH-type containing, antiviral 1)
- ZNFX1 (zinc finger NFX1-type containing 1)
